thiosulfate transmembrane transporter activity
Candida albicans SC5314, Gene Ontology annotations

Enables the transfer of thiosulfate ions, HS2O3(1-), from one side of a membrane to the other.

Identifier: GO:0015117
Synonyms: thiosulphate transporter activity
Parent terms: is a sulfur compound transmembrane transporter activity
Aspect: molecular function
Evidence codes: IBA biological aspect of ancestor

Genes annotated directly (1):
- CAALFM_C603390WA (uncharacterized protein): enables, IBA
